hyperphosphatasia with impaired intellectual development syndrome
Rattus norvegicus, Alliance of Genome Resources disease annotations

An autosomal recessive intellectual developmental disorder characterized by hyperphosphatasia and intellectual disability. Distinctive facial features including hypertelorism, long palpebral fissures, a nose with a broad bridge and a rounded tip, downturned corners of the mouth, and a thin upper lip are also often observed.

Identifier: DOID:0070431
Synonyms: HPMRS; hyperphosphatasia-intellectual disability syndrome; hyperphosphatasia with intellectual disability syndrome; hyperphosphatasia with mental retardation; hyperphosphatasia with mental retardation syndrome; Mabry disease
Parent terms: is a autosomal recessive intellectual developmental disorder; is a phosphorus metabolism disease; is a Multiple Abnormalities
Child terms with annotated genes: hyperphosphatasia with impaired intellectual development syndrome 5 (1); hyperphosphatasia with impaired intellectual development syndrome 1 (1); hyperphosphatasia with impaired intellectual development syndrome 2 (1); hyperphosphatasia with impaired intellectual development syndrome 3 (1); hyperphosphatasia with impaired intellectual development syndrome 4 (1); hyperphosphatasia with impaired intellectual development syndrome 6 (1)
Evidence codes: IEA electronic annotation

Associated genes (1):
- Pgap3 (post-GPI attachment to proteins phospholipase 3): implicated via orthology, IEA based on PGAP3 (Hsa)

Further genes annotated to more specific terms (5):
Pigo, Pigv, Pgap2, Pigw, Pigy
